# GOBP_PROTEIN_DESTABILIZATION

Organism: Homo sapiens
Source: MSigDB 2026.2.Hs, GO biological process

protein destabilization

Members (46):
CAPN3 CARD8 CCDC88C CDC73 CDKN2A CTSH CUL3 D2HGDH DAZAP2 DERL1 FBXL3 GGA3 GSN HDAC6 HTT IAPP IRGM ISOC2 KDM8 KLF1 MDM2 MTMR1 MUL1 MYLIP NR1D1
PEX2 PIN1 PRKN PRNP PYHIN1 RAD23A RNF139 SENP2 SERF1A SERF1B SERF2 SIAH1 SIRT1 SIRT6 SNCA SOX17 SRC TRIM21 UTP25 VPS35 XBP1

Exact source: GO:0031648
